Gene set: Interposed nucleus
Species: Mus musculus
Database: Enrichr library Allen Brain Atlas
Set type: genes expressed above or below the brain average in a brain structure
Resource: http://www.brain-map.org/

Up-regulated or higher (301):
Nop10, Ccr7, Brs3, Itgb1bp2, Spag6, Unc13d, Mtnr1b, C1ORF100, Blm, Chn2, C10ORF128, Gli2, Spry4, Gfer, ZNF558, Smc1a, Mrgprd, C7ORF55, Tatdn3, Slc4a5, Cfap263, Erbb3, CLCA4, Dtna, Uaca,
Myom2, Ints2, Itgb3bp, Abcc4, Arg2, Spatc1, Rpgrip1l, B9d1, Rftn2, Mocos, Nprl3, S100a13, Pcolce2, Casq2, Arfip1, Yif1a, Steap4, Bcas1, Pcgf5, Gp1ba, Heg1, Rft1, Itga9, Elovl7, Pde6h,
Ankfn1, KIAA1919, Fam111a, Gng13, Il7r, Cetn2, Mob1b, Pabir2, Wtap, Ccdc146, Timp4, Erbin, Aasdh, Vegfd, Ofd1, Lhx1, Ganc, C19ORF57, Erich1, Renbp, Cmc1, Gtpbp8, Gjd4, Serpina9, Ctsc,
Clic3, Slc22a4, Fbxl9, Foxd4, Ddo, Col8a2, Appl2, Pigm, Arhgef19, Asb17, Eci2, Ndufa1, C9ORF173, LOC100132146, Mipol1, Fbxo24, Tsen15, Chst2, Pcyt1a, Cnpy1, Lrrc18, ZNF449, Pstpip2, R3hdml, Lcorl,
Cad, Cdh19, Golim4, Phex, Cabyr, Zcwpw2, Nr0b2, Slc24a5, Chd7, Ankrd22, Or1m1, C19ORF24, Esrrg, Ccdc120, Col18a1, Ninj1, Lypd4, Wdr59, Prps2, Kl, Kifc3, Nup37, Aoc2, ZNF585A, Has1,
Fam185a, Aqp1, Cnot2, Esrrb, Fbxo40, Cfh, Pard6a, Itga2, Mrm1, Dhrs13, Atf1, F13a1, Saxo6, Pjvk, Prox2, Unc45b, Efs, Sprr3, Dmc1, Lrrc1, Acadsb, Itpr2, Helq, Fam91a1, Rilp,
Hbp1, Mapk1ip1l, Pcp2, C17ORF99, Dok3, Olfm4, Kirrel1, Timm8a1, Dennd4c, Foxf1, Miga1, Ca14, F5, Tmem207, Hibch, Ppig, Exph5, Polg2, Dbi, LOC101928991, Slc10a1, Hey2, Zbbx, Ly6d, Acaa2,
C12ORF45, Arhgap5, S100a1, Eogt, Trim47, Hmgxb4, Tmem202, Esrp2, Cxxc4, Tacr2, Cldn14, Cdh15, Fhad1, Myo7a, Adgra3, Txn1, Pus7l, Sdr9c7, Runx2, Lrrc26, Vgll1, Dll4, Foxa2, ZNF454, Neurod1,
Hmcn1, Irf6, C3ORF62, ZNF175, Ggh, Cdh3, Slc25a13, Gpr39, Spem1, C1ORF158, Ace, Ubxn7, Riiad1, Ptgfr, Bphl, Slc26a1, Fcgbp, Elf4, Pygl, C9ORF50, Kazald1, Zfp36l2, Rbak, Cfd, C14ORF39,
C2ORF82, Dnaaf19, Card9, Rgs13, Bnc2, Dio1, Abcb10, Tchhl1, Trim14, Pgm3, Slc5a2, Itgb2, Ccr4, C3ORF20, Kdelr2, Vwc2, Slc25a30, Rlim, Il17d, Nrl, Tekt1, Has3, Ogg1, Slc31a1, Mfrp,
Sftpc, Stk36, Myo6, Sorbs3, Chtf18, Slc30a5, Stk17b, Ino80c, Pbx1, Fkbp7, Ptprc, Susd3, Neu4, Pou4f2, Hccs, Sema3b, Stk24, Gp2, Med20, Gbgt1, Dipk1c, Spata22, Tmem72, Ttr, Pde12,
Iqcf5, Serpini2, Higd1b, Ing3, Gen1, Hoxc9, Alg14, Als2, Xpo4, Zup1, Cdkn2aip, Catsper2, Zdhhc1, Shmt2, Sil1, Gpat3, Clec14a, Wfdc2, Ildr1, Agtr2, Itgax, Slc16a8, Pcdhgb2, Lrp10, Rhbg,
Taf7l

Down-regulated or lower (300):
Aarsd1, Acp2, Agr2, Akr1b10, Alppl2, Anks4b, Anxa13, Ap2a2, Hap1, Arf3, Arf6, Arl6, Arpc1a, Astn1, Atg10, Atg13, Atp11b, Atp8a1, Rad54l, Aurka, Avpr1a, B3galnt1, Baiap3, Bdnf, Bex1,
Bnip2, Borcs5, Bspry, C11ORF24, C5ORF30, C5ORF42, Hpca, Cacna1e, Cacna2d1, Cadm1, Camk2a, Cartpt, Casd1, Cbln2, Cbx7, Cd1d1, Cd5l, Cdc42ep2, Cdh13, Cer1, Chac2, Chd1l, Chmp2a, Cmas, Cnot10,
Cntn4, Cntnap2, Cntnap3, Col25a1, Commd10, Cops7a, Copz2, Cpne4, Cpne5, Crabp1, Crabp2, Crhbp, Cryl1, Csnk1e, Cwh43, Cyb561d2, Dapk1, Dbr1, Dcaf7, Ddx39b, Dhx30, Disp3, Dkk3, Dlx6, Dmwd,
Doc2a, Dpf1, Dph3, Dscam, Eef1b2, Eif3m, Eif4enif1, Enox1, Enpp3, Entpd1, Epcam, Eps8l2, Erc2, Erp44, Exosc7, F10, Fah, Fam53a, Fancl, Farp2, Fblim1, Fbxl16, Fbxl19, Fcgr2b, Fermt2,
Flot2, Fxyd7, Fzd2, Galnt14, Gap43, Gast, Gch1, Gfpt2, Gfra3, Gng2, Gpr85, Gps1, Gramd1a, Grhl1, Gria1, Grik1, Grm7, Gsto2, Gtf3a, Hbs1l, Herc1, Hnrnpd, Hpcal4, Hprt1, Htr1a,
Htr2a, Hyal1, Ifnar1, Igfbpl1, Il1rapl1, Il4, Ilkap, Ipo9, Itga11, Kat8, Kcna5, Kcng3, Kcnj2, Kcnt2, Kdm4b, KIAA1024L, Lctl, Lipc, Lix1, Lmo1, LOC728392, Lratd1, Lrrc45, Lsm10, Lsm6,
Ly6h, Map2k4, Marcksl1, Mbl2, Mboat7, Mcfd2, Med7, Mid1, Mios, Mmp16, Mospd3, Mrpl14, Mrps23, Mtif2, Mycbpap, Myoz1, Nck2, Necab2, Nedd8, Nme3, Nop56, Npas1, Npy, Npy1r, Nucb2,
Ogfod1, Oprm1, Or4m1, P2ry10, Pak3, Pcdh1, Pcdhga12, Pcyox1, Pde1a, Pde4b, Pdlim7, Peli1, Pld3, Poglut2, Polr1g, Polr3f, Pou5f2, Ppef2, Ppp1r14c, Ppp1r9a, Pprc1, Prelid1, Prickle2, Prkacb, Prkag2,
Prkar2b, Prnp, Prr12, Prrc2b, Psd, Psmb8, Psmd3, Psme1, Pth2r, Ptprn, Ptrh2, Pudp, Rab11fip3, Rab3b, Rasgrp2, Rbbp9, Rcc1l, REG1A, Rfc4, Ripply3, Rnf2, Rpap3, Rpl30, Rpl5, Rpl8,
Rps21, Rps25, Rps3, Rxfp3, Rxrg, Rybp, Samsn1, Satb1, Sds, Scn3b, Sema5a, Senp7, Sfxn2, Shisa9, Shmt1, Sidt1, Slc25a35, Slc26a5, Slc33a2, Slc35a1, Slc44a3, Slc8a1, Sltm, Snca, Snx3,
Spcs2, Srsf3, Ssh3, Sspn, St6galnac5, Stmn1, Stx1a, Stxbp2, Susd2, Syn2, Synpr, Tacr3, Tbc1d13, Tent5b, Tgfb1, Tgfb1i1, Thbs3, Thumpd1, Timp2, Tlr9, Tmeff2, Tmem183a, Tmem79, Tnfsf13, Trim27,
Tro, Trpv1, Tsen34, Tspan10, Ttc14, Ube2k, Ube2t, Ugt2b5, Unc13a, Usp11, Usp19, Utp18, Vgf, Vip, Vkorc1, Vps11, Vwa5a, Washc1, Wdr74, Yipf5, Zdbf2, Zdhhc2, Zmym3, ZNF334, Znrf1
